GO term: organelle localization
Species: Homo sapiens
Database: Gene Ontology annotations
Description: Any process in which an organelle is transported to, and/or maintained in, a specific location.
Identifier: GO:0051640
Synonyms: establishment and maintenance of organelle localization; organelle localisation
Parent terms: is a localization
Child terms with annotated genes: ribosome localization (13); chromosome localization (108); endoplasmic reticulum localization (3); Golgi localization (12); mitochondrion localization (56); nucleus localization (28); vesicle localization (119); spindle localization (60); establishment of organelle localization (262); maintenance of organelle location (9); peroxisome localization (2); organelle localization by membrane tethering (9); vacuolar localization (55)
Aspect: biological process
Further genes annotated only to more specific terms: 419
Evidence codes: IDA direct assay; IMP mutant phenotype

Genes annotated directly (4):
- RNF167 (ring finger protein 167): involved in, IMP PMID:24387786
- RNF13 (ring finger protein 13): involved in, IMP PMID:24387786
- MISP (mitotic spindle positioning): involved in, IMP PMID:23574715
- STX7 (syntaxin 7): involved in, IDA PMID:21438968
